positive regulation of collagen biosynthetic process
Mus musculus, Gene Ontology annotations

Any process that activates or increases the frequency, rate or extent of the chemical reactions and pathways resulting in the formation of collagen, any of a group of fibrous proteins of very high tensile strength that form the main component of connective tissue in animals.

Identifier: GO:0032967
Synonyms: positive regulation of collagen anabolism; positive regulation of collagen biosynthesis; positive regulation of collagen formation; positive regulation of collagen synthesis
Parent terms: is a positive regulation of biosynthetic process; is a positive regulation of collagen metabolic process; is a regulation of collagen biosynthetic process
Regulates: positively regulates collagen biosynthetic process
Aspect: biological process
Evidence codes: IDA direct assay; IEA electronic annotation; IMP mutant phenotype; ISO sequence orthology; ISS sequence or structural similarity

Genes annotated directly (15):
- Bmp4 (bone morphogenetic protein 4): involved in, ISS; IEA; ISO
- Creb3l1 (cAMP responsive element binding protein 3-like 1): involved in, ISS; ISO
- F2 (coagulation factor II): involved in, IEA; ISO
- F2r (coagulation factor II thrombin receptor): involved in, ISS; IEA; ISO
- Ihh (Indian hedgehog): acts upstream of or within, IDA PMID:10208865
- Larp6 (La ribonucleoprotein 6, translational regulator): involved in, IEA; ISO
- Mkx (mohawk homeobox): acts upstream of or within, IMP PMID:20498044
- Rgcc (regulator of cell cycle): acts upstream of, ISO
- Scx (scleraxis scleraxis bHLH transcription factor): involved in, IMP PMID:18802027; IDA PMID:19362560
- Serpinf2 (serine (or cysteine) peptidase inhibitor, clade F, member 2): involved in, IMP PMID:18436805; IEA; ISO
- Suco (SUN domain containing ossification factor): involved in, IMP PMID:20440000
- Tgfb1 (transforming growth factor, beta 1): involved in, IDA PMID:19734317; ISO; IEA
- Tgfb3 (transforming growth factor, beta 3): involved in, ISS; ISO
- Vim (vimentin): involved in, IEA; ISO
- Wnt4 (WNT family member 4): involved in, ISS; IEA; ISO

Genes annotated directly: involved in, ISO (15):
Acvr1b, Eng, Serpine1, Il18, Ccn2, Ep300, Mrtfa, Pdgfrb, Pdgfb, Tnfrsf12a, Arrb2, Ltbp1, Prdx5, Gli2, Dicer1

Genes annotated directly: involved in, ISO; IEA (9):
- Ucn (urocortin)
- Inhba (inhibin beta-A)
- Serpinb7 (serine (or cysteine) peptidase inhibitor, clade B, member 7)
- Uts2 (urotensin 2)
- Myb (Myb proto-oncogene, transcription factor)
- Itga2 (integrin alpha 2)
- Ccl2 (C-C motif chemokine ligand 2)
- Ddr2 (discoidin domain receptor family, member 2)
- Cbx8 (chromobox 8)
